# pteridine-containing compound biosynthetic process

Organism: Mus musculus
Source: miEAA, miRPathDB GO Biological process mature

microRNAs (1):
- mmu-miR-3062-5p
